# erythromycin

Organism: Homo sapiens
Source: DrugCentral

Targets (5):
- CYP1B1 (cytochrome P450 family 1 subfamily B member 1): pIC50 4.4; enzyme
- KCNH2 (potassium voltage-gated channel subfamily H member 2): pIC50 7.41; ion channel
- AOX1 (aldehyde oxidase 1): pIC50 4.824; enzyme
- ABCB11 (ATP binding cassette subfamily B member 11): pIC50 5.39; transporter
- MLNR (motilin receptor): pKi 4.43; gpcr
